Organism: Homo sapiens
Source: DSigDB
Evidence: approved drug, PubChem bioassay activity

Targets (24):
- GABRA1 (gamma-aminobutyric acid type A receptor subunit alpha1)
- GABRA2 (gamma-aminobutyric acid type A receptor subunit alpha2)
- GABRA3 (gamma-aminobutyric acid type A receptor subunit alpha3)
- GABRA4 (gamma-aminobutyric acid type A receptor subunit alpha4)
- GABRA5 (gamma-aminobutyric acid type A receptor subunit alpha5)
- GABRA6 (gamma-aminobutyric acid type A receptor subunit alpha6)
- GABRB1 (gamma-aminobutyric acid type A receptor subunit beta1)
- GABRB2 (gamma-aminobutyric acid type A receptor subunit beta2)
- GABRB3 (gamma-aminobutyric acid type A receptor subunit beta3)
- GABRD (gamma-aminobutyric acid type A receptor subunit delta)
- GABRE (gamma-aminobutyric acid type A receptor subunit epsilon)
- GABRG1 (gamma-aminobutyric acid type A receptor subunit gamma1)
- GABRG2 (gamma-aminobutyric acid type A receptor subunit gamma2)
- GABRG3 (gamma-aminobutyric acid type A receptor subunit gamma3)
- GABRP (gamma-aminobutyric acid type A receptor subunit pi)
- GABRQ (gamma-aminobutyric acid type A receptor subunit theta)
- GRIN1 (glutamate ionotropic receptor NMDA type subunit 1)
- GRIN2A (glutamate ionotropic receptor NMDA type subunit 2A)
- GRIN2B (glutamate ionotropic receptor NMDA type subunit 2B)
- GRIN2C (glutamate ionotropic receptor NMDA type subunit 2C)
- GRIN2D (glutamate ionotropic receptor NMDA type subunit 2D)
- GRIN3A (glutamate ionotropic receptor NMDA type subunit 3A)
- GRIN3B (glutamate ionotropic receptor NMDA type subunit 3B)
- NFE2L2 (NFE2 like bZIP transcription factor 2): Potency 26.4761 uM; Ratio Potency (uM) 26.4761 uM

Compound: Acamprosate calcium
